Relations of Homo sapiens SCNN1A in curated interaction databases, through Pathway Commons

SCNN1A interacts with ADAM30 (BioGRID) [PMID 33961781]; AP1M2 (BioGRID) [PMID 16574660]; APOM (BioGRID) [PMID 33961781]; ASIC4 (BioGRID) [PMID 33961781]; BTNL2 (BioGRID) [PMID 33961781]; CD1A (BioGRID) [PMID 33961781]; CD3E (BioGRID) [PMID 33961781]; CHRNA1 (BioGRID) [PMID 33961781]; CHRND (BioGRID) [PMID 33961781]; CLEC2D (BioGRID) [PMID 33961781]; CLEC4C (BioGRID) [PMID 33961781]; CLEC4E (BioGRID) [PMID 33961781]; COMMD10 (BioGRID) [PMID 29997525]; CSNK2A1 (BioGRID) [PMID 18981174]; CST11 (BioGRID) [PMID 33961781]; CST9L (BioGRID) [PMID 33961781]; DERL1 (BioGRID) [PMID 28137758]; DNAJB9 (BioGRID) [PMID 33961781]; ECEL1 (BioGRID) [PMID 33961781]; EPN1 (BioGRID) [PMID 16574660]; FCER1A (BioGRID) [PMID 33961781]; FUT1 (BioGRID) [PMID 33961781]; GGH (BioGRID) [PMID 33961781]; GP9 (BioGRID) [PMID 33961781]; HECW1 (BioGRID) [PMID 11244092].
SCNN1A interacts with HGS (BioGRID) [PMID 20675381]; HLA-DPB1 (BioGRID) [PMID 33961781]; HLA-DQA1 (BioGRID) [PMID 33961781]; HLA-DRA (BioGRID) [PMID 33961781]; HLA-DRB1 (BioGRID) [PMID 33961781]; HLA-G (BioGRID) [PMID 33961781]; HNRNPL (BioGRID) [PMID 28611215]; HUWE1 (BioGRID) [PMID 28137758]; HYOU1 (BioGRID) [PMID 23645669]; ITCH (BioGRID) [PMID 11244092]; ITM2C (BioGRID) [PMID 33961781]; LDLRAD1 (BioGRID) [PMID 33961781]; NCR3 (BioGRID) [PMID 33961781]; NEDD4 (IntAct/BioGRID/HPRD) [PMID 10642508, 11244092, 11359767, 12167593, 23665454, 26685112 and 1 more]; NEDD4L (BioGRID/HPRD) [PMID 11244092, 11802777, 12876068, 14556380, 15328345, 16416336 and 4 more]; NRG1 (BioGRID) [PMID 33961781]; PDGFRA (BioGRID) [PMID 33961781]; PON2 (BioGRID) [PMID 33961781]; SCNN1B (IntAct/BioGRID/HPRD) [PMID 8986818, 21775436, 22526458, 27903760]; SCNN1D (IntAct) [PMID 16423824]; SCNN1G (IntAct/BioGRID/HPRD) [PMID 10409621, 16423824, 21775436, 27903760]; SDF2L1 (BioGRID) [PMID 33961781]; SERP1 (BioGRID) [PMID 22526458]; SFTPC (BioGRID) [PMID 33961781]; SIGLECL1 (BioGRID) [PMID 33961781].
SCNN1A interacts with SLURP1 (BioGRID) [PMID 33961781]; SNX3 (BioGRID/HPRD) [PMID 18632802]; STX1A (BioGRID/HPRD) [PMID 12562778, 14996668]; TAFAZZIN (BioGRID) [PMID 33961781]; TMEM106A (BioGRID) [PMID 33961781]; TSG101 (BioGRID) [PMID 14556380]; TSPAN18 (BioGRID) [PMID 33961781]; UBE2I (BioGRID/HPRD) [PMID 14556380]; UGT1A7 (BioGRID) [PMID 33961781]; USP10 (BioGRID/HPRD) [PMID 18632802]; USP2 (BioGRID) [PMID 18701608, 21478478]; USP8 (BioGRID) [PMID 23297398]; WWP1 (BioGRID) [PMID 14556380]; WWP2 (BioGRID/HPRD) [PMID 12167593].
SCNN1A is in a complex with SCNN1B (IntAct/CORUM) [PMID 7499195, 12136275, 14681455, 15821171, 16423824, 21775436 and 1 more]; SCNN1D (IntAct) [PMID 12136275, 14681455, 15821171, 16423824, 21775436, 24043776]; SCNN1G (IntAct/CORUM) [PMID 7499195, 12136275, 14681455, 15821171, 16423824, 21775436 and 1 more].